# HOXA1 (homeobox A1)

Organism: Homo sapiens
Source: ChEA3 tissue library, upper GI
Content: genes co-expressed with the factor in samples of this tissue

Co-expressed genes (300):
RP11-27I1.4, CSAG3, HCG4P7, NDUFV2P1, IFNWP19, PCBP2, HCAR3, RP11-752G15.4, ZBTB45P2, AC093724.2, POLDIP2, FAM91A3P, GLUD1P6, RP11-104G3.2, RP11-496I2.5, GAPDHS, NLRP3P1, NBEAP3, CPSF1P1, KCNJ4, DUXAP8, CYP27B1, AC068279.3, HCAR2, TP53TG3D,
FKBP4, RNF2P1, HCG27, TUBA3D, SPTLC1P1, CSAG1, RP11-723O4.3, SAA1, LA16C-60H5.7, HNRNPA1P7, CDRT15P1, ULK4P2, IGHE, XX-FW81066F1.2, KRT8P46, FAM25G, NBPF7P, AC243587.1, HMGN2P5, RP11-262H14.11, RP11-346M5.1, AL589743.1, RP11-50E11.2, RP11-73B2.6, E2F4,
RAB1B, CKS1BP3, OR2C3, TRIM17, AC012501.3, BMS1P3, HPD, ZBTB32, SAA2-SAA4, RP11-55J15.2, RP11-343C2.9, RP11-403I13.4, AC010547.9, XXBAC-BPG181B23.6, KRT18P7, RP11-495P10.10, MAL2, SPDYE2B, IL9RP3, AL450992.6, TUBA3E, RP11-274B21.13, LRRC37A15P, AC027682.1, PTCHD3P1,
CDIPTOSP, CACNA1S, UBE2L4, TSSK1B, RP11-192N10.2, SAA4, RP11-392E22.5, RP11-404P21.9, CATSPERZ, TSSK2, CDRT15, FAM25BP, XXBAC-BPG32J3.20, RPL23AP1, EIF4BP2, KCNK4, ACSM5P1, CTD-2575K13.6, IFITM4P, WHR1B, AC010642.2, NUP210P3, NRN1L, MED28P7, AC007272.3,
PGBD4P3, CTD-2547E10.6, RP11-23J9.6, RP11-69H7.2, PPP1R2P1, RP11-403I13.9, BMS1P7, RP3-511B24.5, SPDYE18, CTD-2285G11.1, RPL29P23, MYBPC1, RP11-403F21.4, RP11-84A14.6, RIOX1, AQP2, RP11-690I21.3, CLDN34, AC018804.6, RP11-274B21.2, ACOT6, FAM90A12, CYP4F23P, PCBP2P1, HCG22,
PDZK1P1, RP11-236F9.2, VWFP1, RP11-369J21.13, HSFY2, CYP4A26P, RP11-702H23.2, SIGLEC22P, RP11-141C7.5, MT1DP, AC096579.13, RP11-1036E20.7, AC003958.1, KRT41P, RP11-23J9.7, RP11-15B24.3, KRTAP5-2, OR5BK1P, AP005242.1, GPR79P, TRBV27, C5orf67, RP11-58C22.1, RP11-885B4.2, HHATL,
NBPF5P, DPPA2P4, ZNF705EP, ANTXRL, TRGV2, RP11-403P17.5, ZBTB45P1, CH17-478G19.2, RP11-1221G12.2, RBMY2BP, RP11-96A1.4, AC114737.3, OR7E28P, PARP4P3, ADAM21, DDIT4L, RBMY2CP, RBMY2DP, ANTXRLP1, CSPG4P5, TUBA1C, LDC1P, AGAP13P, AP002884.2, DEFB109B,
IGKJ2, OR6E1P, AC131097.4, RP11-231I13.2, RP11-303G3.6, RP11-645C24.4, IGKJ1, ANKRD20A17P, CYP4F25P, SNX18P26, TRGV1, TPBGL, RP5-1173I20.1, RP5-1065J22.4, RAB40AL, OR1H1P, RP11-193F5.4, AC007389.1, TMSB4XP6, CTD-2313N18.7, OOSP1, REG3G, ST3GAL1P1, FAM91A1, OR5BA1P,
GCSHP3, OR8T1P, RP3-465N24.5, GRIFIN, PFN1P10, AC144568.4, BP-2171C21.2, RP11-65N13.6, ACTG1P10, RP11-402G3.5, RP11-157L3.6, RP11-402G3.3, RP11-10K17.3, IGHGP, OR5BT1P, KRT18P34, RP11-132M7.2, OR52V1P, IMPA1P1, RP11-119F19.4, AC073464.7, CALML3, AC004381.8, RP11-100G15.12, LDHAL6B,
PRSS51, SFTA3, YTHDF3, UBE2Q2P11, HMGN2P36, IGKJ4, NUS1P2, KRT8P47, FAM187B2P, RP11-618P13.1, SLC25A24P1, RNY4P13, RP11-12A20.11, CSPG4P13, AC055876.1, AC092835.2, HMGN2P27, BMS1P21, FRG2KP, TTN, SPATA20P1, KRT18P60, OR6F1, PKD1L3, AKR1C8,
CYP2G1P, ASS1P1, LBP, UMOD, MRPS6P2, CEACAM20, KRT37, ZP3RP, PHB1P9, RP11-506K19.1, CLCA3P, RP11-848G14.2, CYP19A1, CICP16, UBE2L2, RP11-119J18.1, TRGV5, CTC-250P20.2, MALL, RP1-172H20.4, AC092573.2, RP1-172N19.1, RP11-119D9.4, RP13-210D15.9, FAM25C,
KIAA0040, DRC11L, TRGV3, RP11-508N22.9, SIGLEC6, UOX, MAGEB17, ANKRD18CP, LILRA3, RP11-81A22.5, RPS9P1, PCED1B, FGL1, C3orf85, RP13-228J13.10, RP13-210D15.4, SYT14P1, C3orf80, GS1-259H13.13, IGKV1D-33, CPO, MRPL35P3, CTC-459F4.6, TRGV4, RBMY2AP
